Organism: Homo sapiens
Source: Orphanet rare diseases and associated genes

Associated genes (1):
- ALPL (alkaline phosphatase, biomineralization associated): disease-causing germline mutation(s) (loss of function), PMID:10737975 PMID:17916236 PMID:20301329

Disease: Prenatal benign hypophosphatasia
A very rare form of hypophosphatasia characterized by prenatal skeletal manifestations (limb shortening and bowing) that slowly resolve spontaneously and later may develop into the moderate childhood or adult forms of the disease.
Identifier: ORPHA:247638
Parent terms: is a Syndromic craniosynostosis; is a Hypophosphatasia
